cytoplasmic side of mitochondrial outer membrane
Sus scrofa, Gene Ontology annotations

The leaflet of the mitochondrial outer membrane that faces the cytoplasm, including any protein embedded in, attached to, or peripherally associated with it.

Identifier: GO:0032473
Synonyms: cytosolic side of mitochondrial outer membrane; external leaflet of mitochondrial outer membrane; external side of mitochondrial outer membrane
Parent terms: is a cytoplasmic side of membrane; part of mitochondrial outer membrane
Aspect: cellular component
Evidence codes: IBA biological aspect of ancestor; IEA electronic annotation

Genes annotated directly (4):
- HK1 (hexokinase 1): is active in, IBA
- HK3 (hexokinase 3): is active in, IBA
- HK2 (hexokinase 2): is active in, IBA; IEA
- HKDC1 (hexokinase domain containing 1): is active in, IBA

Genes annotated directly: located in, IEA (4):
BECN1, GRK2, LRRK2, QTRT1
